Gene signatures from one study
Organism: Homo sapiens
Source: MSigDB 2026.2.Hs, chemical and genetic perturbations
Publication: Suzuki H et al., PMID 11992124

Aberrant hypermethylation of gene promoters is a major mechanism associated with inactivation of tumor-suppressor genes in cancer. We previously showed this transcriptional silencing to be mediated by both methylation and histone deacetylase activity, with methylation being dominant. Here, we have used cDNA microarray analysis to screen for genes that are epigenetically silenced in human colorectal cancer. By screening over 10,000 genes, we show that our approach can identify a substantial number of genes with promoter hypermethylation in a given cancer; these are distinct from genes with unmethylated promoters, for which increased expression is produced by histone deacetylase inhibition alone. Many of the hypermethylated genes we identified have high potential for roles in tumorigenesis by virtue of their predicted function and chromosome position. We also identified a group of genes that are preferentially hypermethylated in colorectal cancer and gastric cancer. One of these genes, SFRP1, belongs to a gene family; we show that hypermethylation of four genes in this family occurs very frequently in colorectal cancer, providing for (i) a unique potential mechanism for loss of tumor-suppressor gene function and (ii) construction of a molecular marker panel that could detect virtually all colorectal cancer.

SUZUKI_RESPONSE_TO_TSA
Genes up-regulated by TSA alone, with non-hypermethylated promoters, in RKO cells (colorectal cancer). Source: Table 1: Group 2.
19 genes: SLC25A51P1, ARFIP2, AVIL, C1orf105, TFDP1, C8orf88, OBI1, TRADD, MBNL1, TRIM32, GSTA3, PDIA5, TNNI3K, PPP1R12A, ADGRE1, ZMYND8, RGPD5, RAD23B, FABP4

SUZUKI_RESPONSE_TO_TSA_AND_DECITABINE_1A
Genes basally silent, with hypermethylated promoters, up-regulated by the combination of TSA and decitabine in RKO cells (colorectal cancer). Source: Table 1: Group 1A.
21 genes: ADGRL2, ANGPT2, CDKN2A, COL6A3, CYP4B1, DNASE1L3, FOLH1, KYNU, LAMA2, LAMA3, PCDH8, PTGS2, PYROXD2, RTL8C, S100A10, SEZ6L, SFRP1, SNRPN, TIMP2, TIMP3, XCL1

SUZUKI_RESPONSE_TO_TSA_AND_DECITABINE_1B
Genes with some basal expression and partially methylated promoters, up-regulated by the combination of TSA and decitabine in RKO cells (colorectal cancer). Source: Table 1: Group 1b.
18 genes: CXCL3, DLX4, HMGCS2, HNRNPD, HOXA1, IFITM1, IGF2, IPCEF1, KPNA4, MYF6, RIMS2, STKLD1, TCIM, TENM2-AS1, TMEM108, YKT6, ZBTB16, ZNF532
